Disease: pontocerebellar hypoplasia type 15
Species: Rattus norvegicus
Database: Rat Genome Database disease ontology annotations
Description: A pontocerebellar hypoplasia that has material basis in homozygous or compound heterozygous mutation in the CDC40 gene on chromosome 6q21.
Identifier: DOID:0112326
Synonyms: PCH15
Parent terms: is a autosomal recessive disease; is a pontocerebellar hypoplasia
Evidence codes: ISO sequence orthology

Genes annotated directly (1):
- Cdc40 (cell division cycle 40): ISO from OMIM; ISO from ClinVar PMID:25741868
